Kinase: PRKX (protein kinase cAMP-dependent X-linked catalytic subunit)
Species: Homo sapiens
Database: KEA3, PIPs library
Content: binding partners predicted by PIPs

Interacting proteins (28):
NOS2, SYK, TYK2, REM1, CSK, GRIA1, RYR2, RAP1B, GNA12, ABCA12, NMT2, PDCL, STMN1, PDE4A, AQP1, KCNJ2, PHKA2, RAF1, KCNJ4, GRIA2, BTK, KCNJ5, JAK2, ABCA13, CETN2,
KCNJ6, RELB, RAP2A
